Organism: Mus musculus
Source: Gene Ontology annotations
Aspect: biological process
Evidence codes: IBA biological aspect of ancestor; IDA direct assay; IEA electronic annotation; ISO sequence orthology; ISS sequence or structural similarity

Genes annotated directly (10):
- Slfn2 (schlafen 2): involved in, ISO
- Ern2 (endoplasmic reticulum to nucleus signalling 2): involved in, IEA; ISO
- Slfn1 (schlafen 1): involved in, ISO
- Dis3 (DIS3 homolog, exosome endoribonuclease and 3'-5' exoribonuclease): involved in, IBA; IEA; ISO
- Slfn9 (schlafen 9): involved in, ISO
- Slfn14 (schlafen 14): involved in, IDA PMID:25996083; IBA; IEA; ISO
- Dis3l (DIS3 like exosome 3'-5' exoribonuclease): involved in, IBA; IEA; ISO
- Slfn8 (schlafen 8): involved in, IDA PMID:29563550; ISO
- Xrn1 (5'-3' exoribonuclease 1): involved in, IBA; ISO
- Trir (telomerase RNA component interacting RNase): involved in, ISS; IEA; ISO

Genes annotated directly: involved in, IBA (6):
- Exosc8 (exosome component 8)
- Exosc6 (exosome component 6)
- Exosc9 (exosome component 9)
- Exosc7 (exosome component 7)
- Exosc5 (exosome component 5)
- Exosc4 (exosome component 4)

Further genes annotated to more specific terms (2):
Riok3, Rnf10

GO term: rRNA catabolic process
The chemical reactions and pathways resulting in the breakdown of rRNA, ribosomal RNA, a structural constituent of ribosomes.
Identifier: GO:0016075
Synonyms: rRNA breakdown; rRNA catabolism; rRNA degradation
Parent terms: is a RNA catabolic process; is a rRNA metabolic process
Child terms with annotated genes: nonfunctional rRNA decay (2)
